T-cell receptor (TCR)
Therapeutic Target Database, clinical trial target



Drugs by highest clinical status
Phase 2: RGI-2001 (modulator); IR502 (modulator); SAR444200
Phase 1/2: TOL-101; MAGE-A10 TCR (immunomodulator); NY-ESO-TCR (car-t-cell-therapy)
Phase 1: AFP TCR (immunomodulator); BPX-701 (immunomodulator)
